# PD233459

Organism: Homo sapiens
Source: Probes & Drugs

Targets (4):
- ADORA1 (adenosine A1 receptor): biochemical pActivity 4.05
- ADORA2A (adenosine A2a receptor): biochemical pActivity 4.29
- MAOA (monoamine oxidase A): biochemical pActivity 5.56
- MAOB (monoamine oxidase B): biochemical pActivity 6.72
